Organism: Homo sapiens
Source: ChEA3 tissue library, fibroblast
Content: genes co-expressed with the factor in samples of this tissue

Co-expressed genes (300):
EMX1, AIF1, NKAIN1, GPR139, RP11-420K14.3, C19orf84, GABRP, PROK2, DGKK, SYNDIG1L, ESRP1, NR6A1, SMIM24, PTPRZ1, HCN4, RP11-78F17.3, AC018641.7, CHD7, GABRB3, FGFBP3, MAL2, LRRN1, POU3F1, LEMD1, RP11-138C24.2,
HOOK1, PRR36, TTC9, SMARCC1, PROM1, CUX2, HTR7, PROKR1, ZIC2, NASP, FEZF1, CKMT1A, VWDE, TOX3, LIN28B, HSPD1P21, VANGL2, MAPK4, CACNG7, TRIM24, CHST4, PROSER1, CKMT1B, ADD2, JPH1,
TMEM114, STRBP, SPTSSB, RBPMS2, KCNQ2, EPHX3, INPP5F, PHC1, TDRP, HLA-DPB2, SCGB3A2, VN1R51P, LINGO1, DSG2, TET1, USP44, L1TD1, WFDC6, SINHCAF, TACR3, PHF21B, FGFR2, UGT3A2, BNIP3P22, KDM1A,
RP5-862P8.2, HSD11B2, SYT6, SLC7A3, CACNA2D2, FNBP1L, AK4, GPR19, SBK1, TBX22, CACNG5, NELL2, DENND1C, IGDCC3, SEPHS1, CCDC177, WNK2, GRID2, JARID2, NLGN4X, B3GALT5, SYT3, PAICS, IQGAP2, GABRQ,
RAB25, KLHL23, AIF1L, RP11-547M24.1, IGSF9B, IGSF21, LARGE2, PCDH1, DUSP16, PRSS8, FAM163B, ANOS1, ADAM22, MUC3A, EIF4EBP2, SALL2, LRRK1, GRIK5, MAP7, GLDC, CDS1, SYT2, CDH1, LHX5, SLC16A9,
POLR3G, RASL11B, RP3-425C14.7, IGF2BP3, WNK3, C13orf42, MEX3A, MYO3A, WSCD1, AC013410.2, SEPTIN3, GLS2, CYP2S1, CGN, CNOT1, JPH4, HLA-DPA3, NECTIN1, MBTD1, EPCAM, SEMA4D, GDPD2, PHC1P1, GPR27, HNRNPA1,
GPC3, IGF2BP1, CLDN6, RP11-420K14.2, ANP32A, SORL1, CXADR, CBX2, LRATD2, PREX2, RP11-216L13.16, GABRA5, SPINT1, STK26, TC2N, P2RY1, ADRA2B, LCK, FXYD6, CD24, KDF1, TRIM71, PRSS45P, SLC29A1, COL26A1,
PCDH11X, TESMIN, CRIP3, MSX2P1, KDM6A, COBL, VRTN, CAMKV, PPM1E, OR13K1P, F11R, GRIP1, RP11-554D14.4, SUMO2P2, ST6GAL1, BEX2, HACD3, SLFN13, EPHA8, CRIPTO, FAR2P2, KLHL4, AP000563.2, PROKR2, POU2F1,
ACACA, RAB3C, UNC13A, RP11-255H23.2, PRKCG, RP11-544M22.13, TICRR, EPHA1, NUP210, PRKX, PSIP1, LPCAT1, FAM169A, TMEFF1, ACVR2B, NLN, SLC16A1, PLCH1, GGA2, DAZL, AFDN, MARK1, FABP6, MYCN, TMEM125,
ADCY2, EPB41, NIPSNAP1, ADGRG5, TUNAR, CRABP1, RBM11, BCL9, ARHGAP19, HMGB3, NUCLEOLIN, HSPD1, KCNK5, NSUN7, MYO5C, OPTC, PLA2G3, TAF4B, DEPDC1B, XKR7, CPVL, GXYLT1P3, MMP25, MROH3P, RNF44,
CCDC88C, SCG3, ST6GALNAC3, KRTCAP3, CHGA, GLT1D1, HSD17B4, GRHL2, ZBTB39, LSR, GH2, TERF1, PDE7A, FAM222B, AP1M2, CELSR3, DSC2, PODXL, ZFP42, UNC5A, IGLON5, CNMD, SEMA5B, RP11-520B13.8, HPN,
UGT8, CBLC, CYYR1, N4BP3, TOMM20, LY6L, FREM2, CYP4F22, ENTREP1, BUB1B, EPB41L4B, CALN1, HTR2C, FAM241B, SPRY4, KIF21B, PRSS42P, RP11-554D14.2, YBX2, QSER1, ANKRD34B, SPTBN2, GSTM3P1, DDX18, LRRC8B

Transcription factor: HMX2 (H6 family homeobox 2)
